regulation of amyloid-beta clearance
Homo sapiens, Harmonizome dataset GO Biological Process Annotations 2025

Link: http://amigo.geneontology.org/amigo/term/GO:1900221
Set type: biological process
Association: gene-biological process associations from curated gene annotations
Measurement: association by literature curation

Genes (16):
- SRF (serum response factor)
- HMGCR (3-hydroxy-3-methylglutaryl-CoA reductase)
- IL4 (interleukin 4)
- IFNGR1 (interferon gamma receptor 1)
- IFNG (interferon gamma)
- APP (amyloid beta precursor protein)
- APOE (apolipoprotein E)
- ABCA7 (ATP binding cassette subfamily A member 7)
- CLU (clusterin)
- TREM2 (triggering receptor expressed on myeloid cells 2)
- TNF (tumor necrosis factor)
- MYOCD (myocardin)
- CYP51A1 (cytochrome P450 family 51 subfamily A member 1)
- ROCK1 (Rho associated coiled-coil containing protein kinase 1)
- C1D (C1D nuclear receptor corepressor)
- LRPAP1 (LDL receptor related protein associated protein 1)
